L-arginine catabolic process
Arabidopsis thaliana, Gene Ontology annotations

The chemical reactions and pathways resulting in the breakdown of L-arginine.

Identifier: GO:0006527
Synonyms: arginine breakdown; arginine catabolism; arginine degradation
Parent terms: is a arginine metabolic process; is a amino acid catabolic process; is a proteinogenic amino acid catabolic process
Aspect: biological process
Evidence codes: IBA biological aspect of ancestor; IEA electronic annotation; IGI genetic interaction; IMP mutant phenotype

Genes annotated directly (4):
- ADC1 (arginine decarboxylase 1): involved in, IEA
- ADC2 (arginine decarboxylase 2): involved in, IEA
- ARGAH1 (arginase): acts upstream of or within, IGI with SGD:S000006032 PMID:7770544
- DELTA-OAT (ornithine-delta-aminotransferase): acts upstream of or within, IMP PMID:18419821 | involved in, IBA
